cytoplasmic lattice
Homo sapiens, Gene Ontology annotations

Fibrous structures of the mammalian ooplasm that store ribosomes and maternal proteins in insoluble form to prevent their degradation, activation and nuclear transfer.

Identifier: GO:0140095
Parent terms: is a intracellular membraneless organelle; part of ooplasm
Aspect: cellular component
Evidence codes: IDA direct assay; IEA electronic annotation; ISS sequence or structural similarity

Genes annotated directly (5):
- OOEP (oocyte expressed protein): is active in, ISS
- PADI6 (peptidyl arginine deiminase 6): is active in, IDA PMID:37922900; IEA | located in, IEA
- KHDC3L (KH domain containing 3 like, subcortical maternal complex member): is active in, ISS
- NLRP5 (NLR family pyrin domain containing 5): is active in, IDA PMID:37922900
- TLE6 (TLE family member 6, subcortical maternal complex member): is active in, IDA PMID:37922900 | located in, IEA
